Organism: Arabidopsis thaliana
Source: Plant Cistrome DAP-seq (O'Malley et al. 2016)
Assay: DAP-seq on PCR-amplified, unmethylated leaf genomic DNA
Peaks: 906
Target rule: peak summit from 1,000 bp upstream to 200 bp downstream of the gene start

Genes with a peak near their start (442):
AT5G19810, AT5G16120, UBC34, AT1G64142, GRP7, SR34b, MIR168a, AGL23, AT4G39040, BUB3.1, BEH3, AT2G42640, AT3G28440, ENOC, AT4G24070, AT4G28240, AT1G65170, SETH2, AT1G30550, AT1G62420, TOC120, SIR, AT5G61920, CMT2, AT4G22290,
AT4G16650, AT5G10950, AT5G61940, AT3G46930, AT1G52450, BCAT4, AT4G24090, AT3G22510, SDH2-3, AT4G25260, AT1G79060, AT3G05440, SYP132, AT3G15860, PID, AT1G78560, AT5G58784, PAB4, BAG7, PDF1.4, SS4, AT2G08986, RAD23C, AT3G54804, LACS1,
AT1G15330, AT1G31410, MIR399e, APPR6, AT5G05965, FEI1, AT1G78140, PEN2, PREP1, AT3G49820, POLD3, AT1G01260, AT3G62080, SR34, AT2G03700, RABA4B, ACS7, ORTHL, AT1G57580, PAO1, AT4G35850, AT2G44920, AT4G34540, AT5G06970, DPE1,
DWF5, CYP79C1, AT4G29090, AT5G61950, AT2G34230, AT1G77370, AAH, AT1G62780, AT3G62097, TXND9, PME44, ckl12, AT1G48280, AT4G23820, TUB8, AT5G47090, AT5G22970, AT1G50450, AT1G72820, AT5G37340, AT5G33399, AT3G14340, AT1G03720, AT3G50337, AT2G34240,
AT4G17940, MIPS1, AT5G51540, AT2G42040, AT2G46535, PARC6, MHX, AT5G20670, AT5G41110, AT5G12090, AT4G31070, AT2G01810, AT1G35780, AT3G54000, AT4G13050, AT4G17930, AT3G58640, AT4G34330, CKB1, ECA4, AT1G49800, AT4G22180, CRR2, REV7, ABCI14,
RGP1, AT2G20480, AT3G06780, PMSR1, AT2G34224, AT5G06980, AT3G60290, AT1G07860, BTS, MRLK, MFP1, AT1G64150, AT3G01360, AT1G61910, AT5G61910, CRF3, AT3G59650, ENODL2, AT4G39130, BUG22, AT2G01010, BIM2, AT4G39986, CIB1, RHM1,
PGLCT, TUB7, AT4G26380, AT2G43800, EDA8, AT3G05130, AT4G17453, AT2G45610, CRU2, AKR4C8, AT2G43180, AT5G42960, CRF4, LIP2, BHLH92, AT1G18210, AT1G76878, AT1G03982, AT4G18230, STE14A, ERF1-2, AT4G11393, AT3G16010, AT1G50750, AT3G22275,
AT1G70280, AT2G01023, AT3G15870, MGP, AT1G22460, AT5G42957, AT3G60286, AT3G15240, IPK1, AT5G51840, AGD7, AT2G43140, AT2G18840, AT4G14020, AT4G27530, AT5G37350, ARL2, CFM2, ATCTH, AT1G51130, AT1G56220, AT5G14011, AT2G25460, AT5G15265, FAP1,
AT1G14020, AT1G56165, AT3G05500, AT4G25920, MAKR2, ABC4, AT2G26450, AT5G54930, PYL3, PP2-B15, MIR844, AT1G05805, AT1G12160, AT1G14330, MEE4, CAC3, AT5G17650, RPL23AA, AT5G16210, AT3G62070, AT3G12320, AT5G33406, AT3G62110, AT4G00280, AT4G23432,
AT4G01703, SDS, AT1G80865, SYP23, AT3G09500, AT2G41150, AT3G45450, AT3G15220, AT1G30130, MPK9, AT2G38905, AT2G41160, CKX3, AT2G31010, CKB2, VIM1, ROPGEF4, AT4G30650, AT2G34238, G3Pp3, AT1G66553, BAM7, PTAC3, CLPC1, BGAL17,
AT1G68670, MIR861, AT4G00030, PUB23, DEG5, AT5G16800, AT3G46920, AT1G06148, PLMT, DFR, AT1G65110, MGP3, AT5G07760, APO3, AT1G76290, AT5G50840, AT3G03210, AT4G17200, KINESIN-12B, MS1, NOP10, AT3G06895, RAD23A, AT5G10340, AtS40-3,
AT5G10740, AT4G31080, AT2G40530, AT1G11990, AT1G05380, AT5G07860, AT1G78990, SIB2, AT5G10745, AT1G36970, NF-YC2, AT5G07730, LCAT3, AT3G03320, CRF2, ARF16, AT5G07740, FPS2, AT4G23840, AT1G52430, AT1G52325, AT4G11730, AT4G07950, SYP52, scpl16,
TOPP7, AT2G33847, AT1G50440, AT5G16140, AT1G78150, POP4, AT1G77100, AT1G12150, AT5G05480, AT2G36885, PHS1, AT4G17720, AT1G04320, AT1G20370, AT4G02360, CAS1, AT1G05030, AT1G15320, AT1G07985, AT1G17285, AT5G54420, AT3G44713, NF-YC10, AT3G58820, AN3,
AT2G18540, AT2G36053, AT4G01245, AT5G64710, FaTA, UBP13, AT3G48660, AT1G65120, AT5G05250, OEP6, CNGC4, GOX3, AT1G75530, AT3G26616, AGL49, PMSR4, AT1G71840, EMB1687, AT4G01270, AT1G19310, CIP7, AT3G56010, AT3G14330, AT1G19110, AT3G12685,
SDN2, AT1G64140, CYP702A3, AT1G07740, AT2G34620, FAB1A, AT5G26600, AT4G32920, AT1G65140, AT3G11770, AT1G14010, EDA12, AT3G58390, AT5G54410, VIM5, AT2G46915, ATL4, AT5G66860, FHY1, AT5G11970, AT1G12870, AT3G50640, AT1G78640, AT2G07360, AT4G02425,
AT5G65380, AT1G70950, SD3, NUDT12, AT5G12980, LARP6b, PDH-E1 BETA, TPPG, E1 ALPHA, AT5G60590, AT2G20470, AT5G51530, AT3G16350, LBD4, PDIL1-3, AT2G38025, AT1G65130, AT3G48200, AT2G46200, AT1G03990, IMPL2, AT3G26750, AT4G25250, SCRL2, AT1G16570,
AT1G73885, FLP1, AT3G58700, AT3G17250, EMB1135, AFP3, AT1G07650, AT2G21570, AT4G05470, OLEO1, ATDOF4.2, TET11, AT1G14755, SmD3, MIR164c, LpxA, AT1G31319, AT4G19010, SRFR1, AT5G61630, AGD9, AT2G47350, AT1G31950, AT4G02160, MTP11,
AT5G02220, ERF1-3, CBF1, AT5G12930, AT5G65300, AT4G22592, AT5G58787, AT4G21910, ATECP31, NIT3, BSK2, AT2G23348, MPPalpha, AT5G08075, AT3G27210, AT3G44704, AT4G28085

Regulon: BIM1 binding targets
Family: bHLH
Product: basic helix-loop-helix (bHLH) DNA-binding superfamily protein
GEO sample: GSM1925747
